Curated Gene Ontology annotations of one organism
Evidence codes: EXP inferred from experiment; IDA direct assay

cysteine-S-conjugate beta-lyase activity (molecular function, GO:0047804)
- CBL (Cystathionine beta-lyase, chloroplastic): enables, IDA PMID:31368041
- U6BYK3 (Mimosinase, chloroplastic): enables, IDA PMID:31368041

mimosinase activity (molecular function, GO:0050101)
- U6BYK3: enables, EXP PMID:31368041

pyridoxal phosphate binding (molecular function, GO:0030170)
- CBL: enables, IDA PMID:31368041
- U6BYK3: enables, IDA PMID:31368041

Organism: Mimosa pudica
